congenital nonspherocytic hemolytic anemia 2
Saccharomyces cerevisiae S288C, Alliance of Genome Resources disease annotations

A congenital nonspherocytic hemolytic anemia that has material basis in homozygous or compound heterozygous mutation in the PKLR gene on chromosome 1q22.

Identifier: DOID:0111077
Synonyms: CNSHA2; hemolytic anemia due to red cell pyruvate kinase deficiency; PK deficiency; pyruvate kinase deficiency; pyruvate kinase deficiency of erythrocyte; pyruvate kinase deficiency of red cells
Parent terms: is a autosomal recessive disease; is a congenital nonspherocytic hemolytic anemia; is a Pyruvate Metabolism, Inborn Errors
Evidence codes: IEA electronic annotation

Associated genes (1):
- PYK2 (pyruvate kinase PYK2): implicated via orthology, IEA based on PKLR (Hsa), Pklr (Mmu)
